ZNF534 (zinc finger protein 534)
Homo sapiens, ChEA3 tissue library, brain

Content: genes co-expressed with the factor in samples of this tissue

Co-expressed genes (300):
DUT FAM32BP OR52B5P HDAC1P1 CTD-2126E3.5 TUBB8P3 RP11-347C18.4 RPL23AP17 RP11-691N7.6 SNRPCP5 FSCN1P1 RPS7 SLC2A3P2 PRICKLE4 RPS10 RPS12P5 RPL38 OR2M3 RP11-621K7.1 CTB-63M22.1 PIGL ANP32B RP5-878I13.2 SNRPF SLIRP
RPL12P13 CTD-2248H3.1 RPL41 AC006386.1 AC012005.1 SNRPD1 RANBP1 MYLKP1 STAB1 RP11-452G18.2 RPS12 TYMS ZNF90 CENPH AC000089.3 NDUFAF8 RPL36AL RPLP0P2 RPL36 RP11-314A20.1 AC010970.2 RPS2 RPS3AP50 NME2 NPVF
RPL14 PDCD5 RPS20P4 RPL10A RPL12 RPS29 EIF5AL1 LSM6 FAM110A AC079834.1 RPS21 RPSA RP11-1G11.2 SLC35G3 DCTPP1 RP11-36C20.1 BTF3 RPS17 RPL13 UHRF1 COX7C RPL35A RAD9A RPL12P38 POLR2L
RELL1 PFN1P2 SNRPA YIPF2 HINT1 PCNA COMP ARL2BPP8 TMA7 SELENOH RPS26 DEK MTCO2P1 MTND3P12 P2RX5-TAX1BP3 RP11-290O12.1 AC000362.1 CHCHD1 UBE2I RPL10AP6 AC005040.3 RPS26P35 RP11-485O14.1 RP11-456J20.2 CYP2C61P
RPS20 HMGB1P26 FTH1P14 ATP5MG RPL22 RPL24 FBL RPL32 AC016739.2 RPL37A RPEP5 MTND3P9 NDUFB9P3 RP11-191A15.1 MTCO3P2 AC007557.5 RP11-814M22.2 RP11-1030E3.2 RP11-191A15.2 COMMD4 EIF3CL RP3-476K8.4 RP11-11N6.1 RP11-200A13.3 MTND3P21
VN1R21P MTCO2P32 RP11-611O2.6 AC073264.10 OR13C8 UBA52P9 RP11-250H24.7 GMNN RP11-932O9.3 RPL4P4 GATC RP11-438N5.4 OR6M3P RP11-93K22.7 NPM1P24 RPL17-C18orf32 MTATP6P21 AC063976.1 RP11-438F14.10 CDT1 RPL11 RP11-302I18.1 AC123900.2 USP17L10 ALDH7A1P4
RP11-15J23.1 RP11-748H22.2 AC110620.1 AC005357.1 RPL37 RP11-19H6.1 OR11H7 COX5A RP5-879K22.1 RP11-454H13.1 RP11-338O1.3 AL137164.1 AC016696.1 RP11-629O1.4 AC092162.2 RP11-424E7.5 ECI1 AC019185.3 CDY4P CTB-56J15.1 TRBV12-1 RPL31 CEACAMP4 RPS27P1 MTND4P2
MTATP6P29 RP11-494I9.1 RP11-360A9.3 TRAJ22 RP11-693I21.1 TRAJ12 TRAJ37 PTMA RP11-158I9.1 MTND4LP18 LOC102724594 OR9I3P RP5-837O21.8 RP11-215C7.3 OR10J7P AC018738.2 RP11-20D14.4 RP11-72I2.1 RP11-554L12.2 IGLV7-35 AC011233.2 RP11-90P16.1 CH17-132F21.4 OR10D4P ZNF646P1
RP11-554L12.3 RBMX2P4 RP11-740D6.3 YPEL5P1 TRAJ9 RP11-876F14.2 SNRPGP20 RP4-640E24.1 RP11-719C20.1 CTC-258N23.3 RPL7AP72 RP11-1J4.1 RP5-1051D14.2 TRAJ18 DNAAF11P1 OR5J2 RP11-111F5.1 RP11-484M3.5 MED14P1 CHCHD2P5 TRAJ14 MTCO2P29 NDUFC2-KCTD14 RP11-321E2.7 GINS2
NDUFB2 RPS12P15 DUX4L52 RP1-269O5.3 RP11-13A1.2 RP11-72I18.1 RP11-161P17.2 TRAJ20 RP11-89A16.1 RP4-552O12.1 RP11-439I14.3 RP11-569H17.1 OR9Q2 RP11-110F24.1 RP11-351N4.4 OR10S1 RP11-26F2.2 SLA2 CLPTM1LP1 TRAV15 OR4A19P RP11-354B3.1 CYP4A27P RP3-491M17.1 RP11-361A23.1
AC009161.1 OR4A15 RP11-375D13.1 RP11-289E15.1 OR8I1P OR8K5 ELOCP14 ELOCP7 RP11-736G13.2 COX6B1P6 RP11-164O23.5 OR9M1P TRAJ17 OR5W2 METRN AC063976.2 OR5J7P RP11-359H3.4 SRGNP1 RPL39P28 LSM1P2 CTD-2206N4.5 OR5BL1P RPP40P1 NPM1P22
NR1H5P RP11-702M1.2 TRAJ21 OR4A18P RP11-76E17.1 OR5T1 RP11-312A15.1 AC063979.1 RP1-90J4.2 IFNNP IGHVII-74-1 CTD-2057J6.1 RP11-74M13.3 APOOP3 OR8U3 OR5B3 RP11-79J24.1 RP11-170L9.1 MRPS17P3 RP11-37O16.8 UBE2V1P7 RP11-388E23.3 RPL39P25 CYP2C59P OR4A13P
